Organism: Xenopus tropicalis
Source: Gene Ontology annotations
Aspect: biological process
Further genes annotated only to more specific terms: 457
Evidence codes: IBA biological aspect of ancestor

Genes annotated directly: involved in, IBA (4):
cnga1, cnga2, cnga4, gnal

GO term: sensory perception of chemical stimulus
The series of events required for an organism to receive a sensory chemical stimulus, convert it to a molecular signal, and recognize and characterize the signal. This is a neurological process.
Identifier: GO:0007606
Synonyms: chemosensory perception
Parent terms: is a sensory perception
Child terms with annotated genes: sensory perception of smell (393); detection of chemical stimulus involved in sensory perception (141); sensory perception of taste (64)
